histone H2AXY142 phosphatase activity
Homo sapiens, Gene Ontology annotations

Catalysis of the reaction: histone H2AX tyrosine phosphate (position 142) + H2O = histone H2AX tyrosine (position 142) + phosphate.

Identifier: GO:0140793
Synonyms: histone H2-Y142 phosphatase activity; histone tyrosine phosphatase activity (H2-Y142 specific)
Parent terms: is a histone phosphatase activity
Aspect: molecular function
Evidence codes: IDA direct assay

Genes annotated directly (3):
- EYA1 (EYA transcriptional coactivator and phosphatase 1): enables, IDA PMID:19234442
- EYA2 (EYA transcriptional coactivator and phosphatase 2): enables, IDA PMID:19351884
- EYA3 (EYA transcriptional coactivator and phosphatase 3): enables, IDA PMID:19234442; IDA PMID:19351884
